E2F1 (E2F transcription factor 1) (part 2 of 4)
Homo sapiens, TFLink, small-scale evidence

Targets, continued:
- CCN1: chromatin immunoprecipitation assay, inferred by curator [GTRD, ReMap, TRED]; PMID 29126285, 27924024, 17202159
- MRPL40: chromatin immunoprecipitation assay, inferred by curator [GTRD, ReMap, TRED]; PMID 29126285, 27924024, 17202159
- TGFB2: chromatin immunoprecipitation assay, inferred by curator [GTRD, ORegAnno, PAZAR, ReMap, TRED]; PMID 29126285, 26578589, 18971253, 27924024, 17202159
- LRRN2: chromatin immunoprecipitation assay, inferred by curator [GTRD, ReMap, TRED]; PMID 29126285, 27924024, 17202159
- KLF17: inferred by curator [TRED]; PMID 17202159
- MCM7: chromatin immunoprecipitation assay, inferred by curator [GTRD, ReMap, TFactS_via_DoRothea]; PMID 22761861, 29126285, 27924024, 14990995
- NELL2: chromatin immunoprecipitation assay, inferred by curator [GTRD, ORegAnno, PAZAR, TRRUST]; PMID 23829315, 26578589, 18971253, 27924024, 29087512
- ANGPT2 (angiopoietin 2): inferred by curator [TFactS_via_DoRothea]; PMID 20516113, 22761861
- EGF: inferred by curator [ORegAnno, PAZAR, TRED]; PMID 17202159, 18971253, 26578589
- PTTG1: chromatin immunoprecipitation assay, inferred by curator [GTRD, ReMap, TFactS_via_DoRothea]; PMID 22761861, 19837943, 29126285, 27924024
- CNIH4: chromatin immunoprecipitation assay, inferred by curator [GTRD, ORegAnno, PAZAR, ReMap, TRED]; PMID 29126285, 26578589, 18971253, 27924024, 17202159
- DHRS2: inferred by curator [TRED]; PMID 17202159
- MRAS: chromatin immunoprecipitation assay, inferred by curator [GTRD, ORegAnno, PAZAR, TRED]; PMID 17202159, 18971253, 27924024, 26578589
- RUVBL2: chromatin immunoprecipitation assay, inferred by curator [GTRD, ReMap, TRED]; PMID 29126285, 27924024, 17202159
- HELLS: chromatin immunoprecipitation assay, inferred by curator [GTRD, TFactS_via_DoRothea]; PMID 21453717, 22761861, 27924024
- RAD54L: chromatin immunoprecipitation assay, inferred by curator [GTRD, ReMap, TRED]; PMID 29126285, 27924024, 17202159
- HMGA1: chromatin immunoprecipitation assay, inferred by curator [GTRD, ReMap, TRRUST]; PMID 29087512, 29126285, 27924024, 22389255
- TRIM45: chromatin immunoprecipitation assay, inferred by curator [GTRD, ReMap, TRED]; PMID 29126285, 27924024, 17202159
- LRRTM1: chromatin immunoprecipitation assay, inferred by curator [GTRD, TRED]; PMID 27924024, 17202159
- BTN3A3: chromatin immunoprecipitation assay, inferred by curator [GTRD, TRED]; PMID 27924024, 17202159
- GPX3: chromatin immunoprecipitation assay, inferred by curator [GTRD, ReMap, TRED]; PMID 29126285, 27924024, 17202159
- NAIP: inferred by curator [TRED]; PMID 17202159
- PDZK1IP1: chromatin immunoprecipitation assay, inferred by curator [GTRD, TRED]; PMID 27924024, 17202159
- TMEM186: chromatin immunoprecipitation assay, inferred by curator [GTRD, ReMap, TRED]; PMID 29126285, 27924024, 17202159
- ZMYM1: chromatin immunoprecipitation assay, inferred by curator [GTRD, TRED]; PMID 27924024, 17202159
- ZNF540: chromatin immunoprecipitation assay, inferred by curator [GTRD, TRED]; PMID 27924024, 17202159
- ISYNA1: chromatin immunoprecipitation assay, inferred by curator [GTRD, ReMap, TFactS_via_DoRothea, TRRUST]; PMID 15464731, 29126285, 22761861, 27924024, 29087512
- GRIK5: chromatin immunoprecipitation assay, inferred by curator [GTRD, ORegAnno, PAZAR, TRED]; PMID 17202159, 18971253, 27924024, 26578589
- ADH6 (alcohol dehydrogenase 6 (class V)): inferred by curator [ORegAnno, PAZAR, TRED]; PMID 17202159, 18971253, 26578589
- E2F3: chromatin immunoprecipitation assay, inferred by curator [GTRD, ORegAnno, PAZAR, ReMap, TRED]; PMID 29126285, 26578589, 18971253, 27924024, 17202159
- SSR4: chromatin immunoprecipitation assay, inferred by curator [GTRD, TRED]; PMID 27924024, 17202159
- DUSP1: chromatin immunoprecipitation assay, inferred by curator [GTRD, ReMap, TFactS_via_DoRothea, TRRUST]; PMID 29126285, 22761861, 17471234, 27924024, 17638884, 29087512
- HIC1: chromatin immunoprecipitation assay, inferred by curator [GTRD, TFactS_via_DoRothea, TRRUST]; PMID 19491197, 19015639, 19486893, 22761861, 27924024, 29087512
- WDR25: chromatin immunoprecipitation assay, inferred by curator [GTRD, ORegAnno, PAZAR, ReMap, TRED]; PMID 29126285, 26578589, 18971253, 27924024, 17202159
- CCP110: chromatin immunoprecipitation assay, inferred by curator [GTRD, ReMap, TRED]; PMID 29126285, 27924024, 17202159
- MCM8: chromatin immunoprecipitation assay, inferred by curator [GTRD, ReMap, TFactS_via_DoRothea, TRRUST]; PMID 29126285, 22761861, 27924024, 16325355, 29087512
- ERCC8: chromatin immunoprecipitation assay, inferred by curator [GTRD, ORegAnno, PAZAR, ReMap, TRED]; PMID 29126285, 26578589, 18971253, 27924024, 17202159
- TSC1: chromatin immunoprecipitation assay, inferred by curator [GTRD, TRED]; PMID 27924024, 17202159
- TOPBP1: chromatin immunoprecipitation assay, inferred by curator [GTRD, ReMap, TFactS_via_DoRothea]; PMID 29126285, 22761861, 15195143, 27924024
- PLAU: chromatin immunoprecipitation assay, inferred by curator [GTRD, TRED]; PMID 27924024, 17202159
- TAF1C: chromatin immunoprecipitation assay, inferred by curator [GTRD, TRED]; PMID 27924024, 17202159
- WBP4: chromatin immunoprecipitation assay, inferred by curator [GTRD, ReMap, TRED]; PMID 29126285, 27924024, 17202159
- RPS6KB1: chromatin immunoprecipitation assay, inferred by curator [GTRD, ReMap, TRED]; PMID 29126285, 27924024, 17202159
- SP1: chromatin immunoprecipitation assay, inferred by curator [GTRD, ORegAnno, ReMap]; PMID 29126285, 24755270, 27924024, 26578589
- JPH2: chromatin immunoprecipitation assay, inferred by curator [GTRD, ORegAnno, PAZAR, TRED]; PMID 17202159, 18971253, 27924024, 26578589
- C11orf71: chromatin immunoprecipitation assay, inferred by curator [GTRD, ReMap, TRED]; PMID 29126285, 27924024, 17202159
- CXCR4: chromatin immunoprecipitation assay, inferred by curator [GTRD, ReMap, TRED]; PMID 29126285, 27924024, 17202159
- AURKB: chromatin immunoprecipitation assay, inferred by curator [GTRD, ReMap, TRRUST]; PMID 15033491, 29087512, 29126285, 27924024
- CREBBP: chromatin immunoprecipitation assay, inferred by curator [GTRD, ReMap, TRRUST]; PMID 9238849, 29087512, 29126285, 27924024
- H2BC13: chromatin immunoprecipitation assay, inferred by curator [GTRD, ReMap, TRED]; PMID 29126285, 27924024, 17202159
- LINGO1: chromatin immunoprecipitation assay, inferred by curator [GTRD, ORegAnno, PAZAR, TRED]; PMID 17202159, 18971253, 27924024, 26578589
- EDARADD: chromatin immunoprecipitation assay, inferred by curator [GTRD, TRED]; PMID 27924024, 17202159
- CLTC: chromatin immunoprecipitation assay, inferred by curator [GTRD, ReMap, TRED]; PMID 29126285, 27924024, 17202159
- PDXK: chromatin immunoprecipitation assay, inferred by curator [GTRD, ORegAnno, PAZAR, ReMap, TRED]; PMID 29126285, 26578589, 18971253, 27924024, 17202159
- DOCK10: chromatin immunoprecipitation assay, inferred by curator [GTRD, ReMap, TRED]; PMID 29126285, 27924024, 17202159
- EIF3A: chromatin immunoprecipitation assay, inferred by curator [GTRD, ORegAnno, PAZAR, ReMap, TRED]; PMID 29126285, 26578589, 18971253, 27924024, 17202159
- CUL5: chromatin immunoprecipitation assay, inferred by curator [GTRD, ORegAnno, PAZAR, TRED]; PMID 17202159, 18971253, 27924024, 26578589
- MAPRE1: chromatin immunoprecipitation assay, inferred by curator [GTRD, TRED]; PMID 27924024, 17202159
- BRAF: chromatin immunoprecipitation assay, inferred by curator [GTRD, ReMap, TRED]; PMID 29126285, 27924024, 17202159
- IL1B: chromatin immunoprecipitation assay, inferred by curator [GTRD, ORegAnno, PAZAR, TRED, TRRUST]; PMID 26578589, 18971253, 27924024, 17202159, 29087512, 17707233
- RB1 (RB transcriptional corepressor 1): chromatin immunoprecipitation assay, inferred by curator [FANTOM4_via_DoRothEA, GTRD, ORegAnno, PAZAR, ReMap, TFactS_via_DoRothea, TRED, TRRUST]; PMID 29126285, 16738312, 8119953, 26578589, 20211142, 8264596 and 6 more
- CASP10: chromatin immunoprecipitation assay, inferred by curator [GTRD, TRED]; PMID 27924024, 17202159
- PCNA: chromatin immunoprecipitation assay, inferred by curator [GTRD, ReMap, TFactS_via_DoRothea, TRED, TRRUST]; PMID 29126285, 12782299, 22761861, 27924024, 17202159, 14618416 and 2 more
- GALK2: chromatin immunoprecipitation assay, inferred by curator [GTRD, ReMap, TRED]; PMID 29126285, 27924024, 17202159
- UNG: chromatin immunoprecipitation assay, inferred by curator [GTRD, ReMap, TRED]; PMID 29126285, 27924024, 17202159
- AR: chromatin immunoprecipitation assay, inferred by curator [FANTOM4_via_DoRothEA, GTRD, HTRI, ReMap, TFactS_via_DoRothea, TRRUST]; PMID 17178887, 29126285, 22508987, 21099103, 20211142, 22761861 and 3 more
- MCM9: chromatin immunoprecipitation assay, inferred by curator [GTRD, ORegAnno, PAZAR, ReMap, TRED]; PMID 29126285, 26578589, 18971253, 27924024, 17202159
- UMPS: chromatin immunoprecipitation assay, inferred by curator [GTRD, ReMap, TRED]; PMID 29126285, 27924024, 17202159
- PRAG1: chromatin immunoprecipitation assay, inferred by curator [GTRD, ReMap, TRED]; PMID 29126285, 27924024, 17202159
- EN1: chromatin immunoprecipitation assay, inferred by curator [GTRD, TRED]; PMID 27924024, 17202159
- HUNK: chromatin immunoprecipitation assay, inferred by curator [GTRD, ReMap, TRED]; PMID 29126285, 27924024, 17202159
- KLK3: chromatin immunoprecipitation assay, inferred by curator [GTRD, TRED]; PMID 27924024, 17202159
- KCNC4: chromatin immunoprecipitation assay, inferred by curator [GTRD, ReMap, TRED]; PMID 29126285, 27924024, 17202159
- ZC3H7A (zinc finger CCCH-type containing 7A): chromatin immunoprecipitation assay, inferred by curator [GTRD, ReMap, TRED]; PMID 29126285, 27924024, 17202159
- MAP4K5: chromatin immunoprecipitation assay, inferred by curator [GTRD, ReMap, TRED]; PMID 29126285, 27924024, 17202159
- CUZD1: inferred by curator [TRED]; PMID 17202159
- TMX2: chromatin immunoprecipitation assay, inferred by curator [GTRD, ReMap, TRED]; PMID 29126285, 27924024, 17202159
- TST (thiosulfate sulfurtransferase): chromatin immunoprecipitation assay, inferred by curator [GTRD, ReMap, TRED]; PMID 29126285, 27924024, 17202159
- ITPRID2: chromatin immunoprecipitation assay, inferred by curator [GTRD, ReMap, TRED]; PMID 29126285, 27924024, 17202159
- ELF4: chromatin immunoprecipitation assay, inferred by curator [GTRD, ReMap, TFactS_via_DoRothea]; PMID 22761861, 20805247, 29126285, 27924024
- DELEC1: inferred by curator [TRED]; PMID 17202159
- NUDT4: chromatin immunoprecipitation assay, inferred by curator [GTRD, ReMap, TRED]; PMID 29126285, 27924024, 17202159
- UBL7: chromatin immunoprecipitation assay, inferred by curator [GTRD, ReMap, TRED]; PMID 29126285, 27924024, 17202159
- SECISBP2: chromatin immunoprecipitation assay, inferred by curator [GTRD, ReMap, TRED]; PMID 29126285, 27924024, 17202159
- ADA: chromatin immunoprecipitation assay, inferred by curator [GTRD, TRED]; PMID 27924024, 17202159
- PRKACA: chromatin immunoprecipitation assay, inferred by curator [GTRD, ReMap, TRED]; PMID 29126285, 27924024, 17202159
- ATG4B: chromatin immunoprecipitation assay, inferred by curator [GTRD, ReMap, TFactS_via_DoRothea]; PMID 22761861, 29126285, 27924024, 19657746
- BNIP3: chromatin immunoprecipitation assay, inferred by curator [GTRD, ReMap, TFactS_via_DoRothea]; PMID 29126285, 22761861, 19088195, 27924024
- MCPH1: chromatin immunoprecipitation assay, inferred by curator [GTRD, ORegAnno, PAZAR, ReMap, TRRUST]; PMID 29126285, 26578589, 22136275, 18971253, 27924024, 29087512
- PROKR1: chromatin immunoprecipitation assay, inferred by curator [GTRD, ORegAnno, PAZAR, ReMap, TRED]; PMID 29126285, 26578589, 18971253, 27924024, 17202159
- DCTN3: chromatin immunoprecipitation assay, inferred by curator [GTRD, ReMap, TRED]; PMID 29126285, 27924024, 17202159
- N4BP1: chromatin immunoprecipitation assay, inferred by curator [GTRD, TRED]; PMID 27924024, 17202159
- GATA3: chromatin immunoprecipitation assay, inferred by curator [GTRD, ORegAnno, PAZAR, ReMap, TRED]; PMID 29126285, 26578589, 18971253, 27924024, 17202159
- TP53BP2: chromatin immunoprecipitation assay, inferred by curator [GTRD, HTRI, ORegAnno, PAZAR, ReMap, TFactS_via_DoRothea, TRRUST]; PMID 15706352, 29126285, 26578589, 22761861, 18971253, 27924024 and 5 more
- ST13: chromatin immunoprecipitation assay, inferred by curator [GTRD, ORegAnno, PAZAR, ReMap, TRED]; PMID 29126285, 26578589, 18971253, 27924024, 17202159
- TIMP1: chromatin immunoprecipitation assay, inferred by curator [GTRD, ReMap, TRED]; PMID 29126285, 27924024, 17202159
- STIL: chromatin immunoprecipitation assay, inferred by curator [GTRD, ReMap, TFactS_via_DoRothea]; PMID 18649360, 22761861, 29126285, 27924024
- ZNF616: chromatin immunoprecipitation assay, inferred by curator [GTRD, ORegAnno, PAZAR, ReMap, TRED]; PMID 29126285, 26578589, 18971253, 27924024, 17202159
- MCMDC2 (minichromosome maintenance domain containing 2): chromatin immunoprecipitation assay, inferred by curator [GTRD, ORegAnno, PAZAR, ReMap, TRED]; PMID 29126285, 26578589, 18971253, 27924024, 17202159
- SLC2A3: chromatin immunoprecipitation assay, inferred by curator [GTRD, TRED]; PMID 27924024, 17202159
- ARC (activity regulated cytoskeleton associated protein): chromatin immunoprecipitation assay, inferred by curator [GTRD, ReMap, TRED]; PMID 29126285, 27924024, 17202159
- PAPPA: chromatin immunoprecipitation assay, inferred by curator [GTRD, TRED]; PMID 27924024, 17202159
- ZNF543: chromatin immunoprecipitation assay, inferred by curator [GTRD, ReMap, TRED]; PMID 29126285, 27924024, 17202159
- CARHSP1: chromatin immunoprecipitation assay, inferred by curator [GTRD, ReMap, TRED]; PMID 29126285, 27924024, 17202159
- DIRAS2: chromatin immunoprecipitation assay, inferred by curator [GTRD, ORegAnno, PAZAR, ReMap, TRED]; PMID 29126285, 26578589, 18971253, 27924024, 17202159
- DCLRE1C: chromatin immunoprecipitation assay, inferred by curator [GTRD, ORegAnno, PAZAR, ReMap, TRED]; PMID 29126285, 26578589, 18971253, 27924024, 17202159
- CCL17: inferred by curator [TRED]; PMID 17202159
- ATM: chromatin immunoprecipitation assay, inferred by curator [GTRD, ReMap, TFactS_via_DoRothea, TRRUST]; PMID 29126285, 22832221, 12527885, 22761861, 29087512, 27924024 and 1 more
- SEC63: chromatin immunoprecipitation assay, inferred by curator [GTRD, ReMap, TRED]; PMID 29126285, 27924024, 17202159
- ATAD2: chromatin immunoprecipitation assay, inferred by curator [GTRD, ORegAnno, PAZAR, ReMap, TRRUST]; PMID 22771493, 29126285, 26578589, 18971253, 27924024, 29087512
- CBS: inferred by curator [ORegAnno, PAZAR, TRED]; PMID 17202159, 18971253, 26578589
- ASCC2 (activating signal cointegrator 1 complex subunit 2): chromatin immunoprecipitation assay, inferred by curator [GTRD, ORegAnno, PAZAR, ReMap, TRED]; PMID 29126285, 26578589, 18971253, 27924024, 17202159
- LIPC: inferred by curator [TRED]; PMID 17202159
- HBE1: chromatin immunoprecipitation assay, inferred by curator [GTRD, TRED]; PMID 27924024, 17202159
- POLE3: chromatin immunoprecipitation assay, inferred by curator [GTRD, ReMap, TFactS_via_DoRothea]; PMID 22761861, 29126285, 27924024, 16403426
- BTBD7 (BTB domain containing 7): chromatin immunoprecipitation assay, inferred by curator [GTRD, ReMap, TRED]; PMID 29126285, 27924024, 17202159
- FH: chromatin immunoprecipitation assay, inferred by curator [GTRD, ORegAnno, PAZAR, ReMap, TRED]; PMID 29126285, 26578589, 18971253, 27924024, 17202159
- AURKA (aurora kinase A): chromatin immunoprecipitation assay, inferred by curator [GTRD, ReMap, TRRUST]; PMID 29087512, 20300951, 29126285, 27924024
- NDRG4: chromatin immunoprecipitation assay, inferred by curator [GTRD, TRED]; PMID 27924024, 17202159
- KIF23: chromatin immunoprecipitation assay, inferred by curator [GTRD, HTRI, ReMap, TFactS_via_DoRothea]; PMID 29126285, 22761861, 27924024, 19015243, 22900683
- IL10: chromatin immunoprecipitation assay, inferred by curator [GTRD, TRED]; PMID 27924024, 17202159
- EDN1: chromatin immunoprecipitation assay, inferred by curator [GTRD, ReMap, TRED]; PMID 29126285, 27924024, 17202159
- DPH2: chromatin immunoprecipitation assay, inferred by curator [GTRD, ReMap, TRED]; PMID 29126285, 27924024, 17202159
- SERPINE1 (serpin family E member 1): chromatin immunoprecipitation assay, inferred by curator [GTRD, ORegAnno, PAZAR, ReMap, TFactS_via_DoRothea, TRED, TRRUST]; PMID 29126285, 11402043, 26578589, 22761861, 18971253, 11559366 and 3 more
- PAX2: inferred by curator [ORegAnno, PAZAR, TRED]; PMID 17202159, 18971253, 26578589
- FBXO43: chromatin immunoprecipitation assay, inferred by curator [GTRD, ReMap, TFactS_via_DoRothea]; PMID 22761861, 18439978, 29126285, 27924024
- NPTX2 (neuronal pentraxin 2): chromatin immunoprecipitation assay, inferred by curator [GTRD, TRED]; PMID 27924024, 17202159
- FANCD2: chromatin immunoprecipitation assay, inferred by curator [GTRD, ReMap, TFactS_via_DoRothea]; PMID 22761861, 27924024, 29126285, 18438432
- PES1: chromatin immunoprecipitation assay, inferred by curator [GTRD, TRED]; PMID 27924024, 17202159
- FGFR1: chromatin immunoprecipitation assay, inferred by curator [GTRD, HTRI, ReMap, TFactS_via_DoRothea, TRRUST]; PMID 29126285, 19303924, 22761861, 27924024, 29087512, 22900683
- KCNJ2: chromatin immunoprecipitation assay, inferred by curator [GTRD, ORegAnno, PAZAR, TRED]; PMID 17202159, 18971253, 27924024, 26578589
- TNF: chromatin immunoprecipitation assay, inferred by curator [GTRD, TRRUST]; PMID 29087512, 17707233, 27924024
- PLEKHB1: chromatin immunoprecipitation assay, inferred by curator [GTRD, ORegAnno, PAZAR, TRED]; PMID 17202159, 18971253, 27924024, 26578589
- TOP2A: chromatin immunoprecipitation assay, inferred by curator [GTRD, ReMap, TRED, TRRUST]; PMID 29126285, 27924024, 11313881, 17202159, 29087512
- PAXBP1: chromatin immunoprecipitation assay, inferred by curator [GTRD, ReMap, TRED]; PMID 29126285, 27924024, 17202159
- GRIA4: chromatin immunoprecipitation assay, inferred by curator [GTRD, TRED]; PMID 27924024, 17202159
- PDE8A: chromatin immunoprecipitation assay, inferred by curator [GTRD, ReMap, TRED]; PMID 29126285, 27924024, 17202159
- CDAN1: chromatin immunoprecipitation assay, inferred by curator [GTRD, ReMap, TFactS_via_DoRothea, TRRUST]; PMID 29126285, 19336738, 22761861, 27924024, 29087512
- DIABLO (diablo IAP-binding mitochondrial protein): chromatin immunoprecipitation assay, inferred by curator [GTRD, ReMap, TFactS_via_DoRothea]; PMID 16617145, 18660514, 29126285, 22761861, 27924024
- SUCLG1: chromatin immunoprecipitation assay, inferred by curator [GTRD, ORegAnno, PAZAR, TRED]; PMID 17202159, 18971253, 27924024, 26578589
- RAD51: chromatin immunoprecipitation assay, inferred by curator [GTRD, HTRI, ReMap, TFactS_via_DoRothea, TRED, TRRUST]; PMID 29126285, 23285190, 22761861, 29087512, 27924024, 17202159 and 3 more
- PDIA3: chromatin immunoprecipitation assay, inferred by curator [GTRD, ReMap, TRED]; PMID 29126285, 27924024, 17202159
- RTN4: chromatin immunoprecipitation assay, inferred by curator [GTRD, ORegAnno, PAZAR, TRED]; PMID 17202159, 18971253, 27924024, 26578589
- STX11: chromatin immunoprecipitation assay, inferred by curator [GTRD, ORegAnno, PAZAR, ReMap, TRED]; PMID 29126285, 26578589, 18971253, 27924024, 17202159
- SMC4: chromatin immunoprecipitation assay, inferred by curator [GTRD, ReMap, TRED]; PMID 29126285, 27924024, 17202159
- WDR76: chromatin immunoprecipitation assay, inferred by curator [GTRD, ReMap, TRED]; PMID 29126285, 27924024, 17202159
- HFE: chromatin immunoprecipitation assay, inferred by curator [GTRD, ORegAnno, PAZAR, TRED]; PMID 17202159, 18971253, 27924024, 26578589
- SLC14A2: chromatin immunoprecipitation assay, inferred by curator [GTRD, ORegAnno, PAZAR, TRED]; PMID 17202159, 18971253, 27924024, 26578589
- RFC4: chromatin immunoprecipitation assay, inferred by curator [GTRD, ReMap, TRED]; PMID 29126285, 27924024, 17202159
- NCOA4: chromatin immunoprecipitation assay, inferred by curator [GTRD, ReMap, TRED]; PMID 29126285, 27924024, 17202159
- EGR1: chromatin immunoprecipitation assay, inferred by curator [GTRD, ReMap, TFactS_via_DoRothea]; PMID 19276347, 22761861, 29126285, 27924024
- MCM10: chromatin immunoprecipitation assay, inferred by curator [GTRD, ORegAnno, PAZAR, ReMap, TFactS_via_DoRothea]; PMID 15195143, 29126285, 26578589, 22761861, 18971253, 27924024
- IAPP: inferred by curator [TRED]; PMID 17202159
- STAM: chromatin immunoprecipitation assay, inferred by curator [GTRD, ORegAnno, PAZAR, ReMap, TRED]; PMID 29126285, 26578589, 18971253, 27924024, 17202159
- ABCA1: chromatin immunoprecipitation assay, inferred by curator [GTRD, ORegAnno, PAZAR, TRED]; PMID 17202159, 18971253, 27924024, 26578589
- NDUFAB1: chromatin immunoprecipitation assay, inferred by curator [GTRD, ORegAnno, PAZAR, ReMap, TRED]; PMID 29126285, 26578589, 18971253, 27924024, 17202159
- APLP1: chromatin immunoprecipitation assay, inferred by curator [GTRD, TRED]; PMID 27924024, 17202159
- ADA2: inferred by curator [TRED]; PMID 17202159
- KCNJ16: chromatin immunoprecipitation assay, inferred by curator [GTRD, ORegAnno, PAZAR, TRED]; PMID 17202159, 18971253, 27924024, 26578589
- M6PR: chromatin immunoprecipitation assay, inferred by curator [GTRD, ReMap, TRED]; PMID 29126285, 27924024, 17202159
- UQCRB: chromatin immunoprecipitation assay, inferred by curator [GTRD, ReMap, TRED]; PMID 29126285, 27924024, 17202159
- TK1: chromatin immunoprecipitation assay, inferred by curator [GTRD, ReMap, TFactS_via_DoRothea, TRED]; PMID 11799067, 29126285, 22761861, 27924024, 17202159
- CRYBG3 (crystallin beta-gamma domain containing 3): chromatin immunoprecipitation assay, inferred by curator [GTRD, ReMap, TRED]; PMID 29126285, 27924024, 17202159
- MEFV: inferred by curator [ORegAnno, PAZAR, TRRUST]; PMID 20805247, 29087512, 18971253, 26578589
- TMBIM1: chromatin immunoprecipitation assay, inferred by curator [GTRD, ORegAnno, PAZAR, ReMap, TRED]; PMID 29126285, 26578589, 18971253, 27924024, 17202159
- ATP5PB: chromatin immunoprecipitation assay, inferred by curator [GTRD, TRED]; PMID 27924024, 17202159
- TSPAN6: chromatin immunoprecipitation assay, inferred by curator [GTRD, TRED]; PMID 27924024, 17202159
- MAGOH: chromatin immunoprecipitation assay, inferred by curator [GTRD, ReMap, TRED]; PMID 29126285, 27924024, 17202159
- SP110: chromatin immunoprecipitation assay, inferred by curator [GTRD, ORegAnno, PAZAR, TRED]; PMID 17202159, 18971253, 27924024, 26578589
- CEP89: chromatin immunoprecipitation assay, inferred by curator [GTRD, ReMap, TRED]; PMID 29126285, 27924024, 17202159
- CEL: inferred by curator [TRED]; PMID 17202159
- MAP1LC3B: chromatin immunoprecipitation assay, inferred by curator [GTRD, ReMap, TFactS_via_DoRothea]; PMID 22761861, 29126285, 27924024, 19657746
- CERS3: inferred by curator [TRED]; PMID 17202159
- GPD2: chromatin immunoprecipitation assay, inferred by curator [GTRD, ReMap, TRED]; PMID 29126285, 27924024, 17202159
- GCHFR: chromatin immunoprecipitation assay, inferred by curator [GTRD, ReMap, TRED]; PMID 29126285, 27924024, 17202159
- BDH1: chromatin immunoprecipitation assay, inferred by curator [GTRD, ORegAnno, PAZAR, TRED]; PMID 17202159, 18971253, 27924024, 26578589
- TAF6: chromatin immunoprecipitation assay, inferred by curator [GTRD, ReMap, TRED]; PMID 29126285, 27924024, 17202159
- DPH5: chromatin immunoprecipitation assay, inferred by curator [GTRD, ReMap, TRED]; PMID 29126285, 27924024, 17202159
- MPO: chromatin immunoprecipitation assay, inferred by curator [GTRD, TRED]; PMID 27924024, 17202159
- ITIH1: chromatin immunoprecipitation assay, inferred by curator [GTRD, TRED]; PMID 27924024, 17202159
- SAV1: chromatin immunoprecipitation assay, inferred by curator [GTRD, ReMap, TRED]; PMID 29126285, 27924024, 17202159
- BTRC: chromatin immunoprecipitation assay, inferred by curator [GTRD, ReMap, TRED]; PMID 29126285, 27924024, 17202159
- PEG10: chromatin immunoprecipitation assay, inferred by curator [GTRD, ReMap, TRRUST]; PMID 29087512, 29126285, 27924024, 18625225
- ARNT: chromatin immunoprecipitation assay, inferred by curator [GTRD, ReMap, TRED]; PMID 29126285, 27924024, 17202159
- ARMC8: chromatin immunoprecipitation assay, inferred by curator [GTRD, ORegAnno, PAZAR, ReMap, TRED]; PMID 29126285, 26578589, 18971253, 27924024, 17202159
- CD74: chromatin immunoprecipitation assay, inferred by curator [GTRD, TRED]; PMID 27924024, 17202159
- CCL3: chromatin immunoprecipitation assay, inferred by curator [GTRD, TRRUST]; PMID 29087512, 17707233, 27924024
- E2F1: chromatin immunoprecipitation assay, inferred by curator [GTRD, HTRI, ORegAnno, PAZAR, ReMap, TRED, TRRUST]; PMID 29126285, 26578589, 7958836, 14576826, 18971253, 27924024 and 3 more
- SULF2: chromatin immunoprecipitation assay, inferred by curator [GTRD, ReMap, TRED]; PMID 29126285, 27924024, 17202159
- SSX2;SSX2B: inferred by curator [TRED]; PMID 17202159
- UBN1: chromatin immunoprecipitation assay, inferred by curator [GTRD, ORegAnno, PAZAR, ReMap, TRED]; PMID 29126285, 26578589, 18971253, 27924024, 17202159
- MAP3K14: chromatin immunoprecipitation assay, inferred by curator [GTRD, ORegAnno, PAZAR, ReMap, TRED]; PMID 29126285, 26578589, 18971253, 27924024, 17202159
- SCN8A: chromatin immunoprecipitation assay, inferred by curator [GTRD, ORegAnno, PAZAR, TRED]; PMID 17202159, 18971253, 27924024, 26578589
- MICOS13: chromatin immunoprecipitation assay, inferred by curator [GTRD, ReMap, TRED]; PMID 29126285, 27924024, 17202159
- SLC22A16: inferred by curator [TRED]; PMID 17202159
- TRIM69: chromatin immunoprecipitation assay, inferred by curator [GTRD, ReMap, TRED]; PMID 29126285, 27924024, 17202159
- CLDN23: chromatin immunoprecipitation assay, inferred by curator [GTRD, ORegAnno, PAZAR, ReMap, TRED]; PMID 29126285, 26578589, 18971253, 27924024, 17202159
- KNSTRN (kinetochore localized astrin (SPAG5) binding protein): chromatin immunoprecipitation assay, inferred by curator [GTRD, TRED]; PMID 27924024, 17202159
